Phenotype: Conjunctival whitish salt-like deposits
Species: Homo sapiens
Database: Human Phenotype Ontology gene annotations
Description: The presence of whitish deposits in the conjunctiva resembling salt. May be related to calcinosis.
Identifier: HP:0007799
Parent terms: is a Abnormal conjunctiva morphology

Genes with this phenotype in their diseases (1):
- GALNT3 (polypeptide N-acetylgalactosaminyltransferase 3): tumoral calcinosis, hyperphosphatemic, familial, 1 (OMIM:211900)
